Organism: Xenopus tropicalis
Source: Gene Ontology annotations
Aspect: biological process
Evidence codes: IBA biological aspect of ancestor

Genes annotated directly: involved in, IBA (31):
chrm1, chrm2, chrm3, chrm4, chrm5, hrh1, hrh2, hrh4.d1, hrh4.e1, hrh4.f1, hrh4.f2, hrh4.f5, hrh4.f6, hrh4.f7, hrh4.g1, hrh4.g3, htr1e, htr1f, htr2a, htr2b, htr2c, htr6, LOC100489755, LOC100494476, LOC100496115,
LOC100497949, LOC116411746, LOC116411747, LOC116411748, LOC116411749, zng1a

GO term: G protein-coupled receptor signaling pathway, coupled to cyclic nucleotide second messenger
A G protein-coupled receptor signaling pathway in which the signal is transmitted via the activation or inhibition of a nucleotide cyclase activity and a subsequent change in the concentration of a cyclic nucleotide.
Identifier: GO:0007187
Synonyms: G protein signaling, coupled to cyclic nucleotide second messenger; G protein signalling, coupled to cyclic nucleotide second messenger; G-protein coupled receptor signaling pathway, coupled to cyclic nucleotide second messenger; G-protein signaling, coupled to cyclic nucleotide second messenger; G-protein signalling, coupled to cyclic nucleotide second messenger; GPCR signaling pathway via cyclic nucleotide second messenger
Parent terms: is a G protein-coupled receptor signaling pathway
